# Fecal Incontinence

Organism: Homo sapiens
Source: DisGeNET, all sources
Class: Disease or Syndrome

Score 0.1 to 0.3 (49):
- ABCD1 (ATP binding cassette subfamily D member 1)
- ARSA (arylsulfatase A)
- ARVCF (ARVCF delta catenin family member)
- B2M (beta-2-microglobulin)
- ADGRB2 (adhesion G protein-coupled receptor B2)
- BCR (BCR activator of RhoGEF and GTPase)
- COMT (catechol-O-methyltransferase)
- CRKL (CRK like proto-oncogene, adaptor protein)
- FMR1 (fragile X messenger ribonucleoprotein 1)
- GP1BB (glycoprotein Ib platelet subunit beta)
- ISL1 (ISL LIM homeobox 1)
- KMT2A (lysine methyltransferase 2A)
- NAGLU (N-acetyl-alpha-glucosaminidase)
- PLP1 (proteolipid protein 1)
- MAPK1 (mitogen-activated protein kinase 1)
- PSAP (prosaposin)
- RREB1 (ras responsive element binding protein 1)
- RTN2 (reticulon 2)
- SALL1 (spalt like transcription factor 1)
- SCN4A (sodium voltage-gated channel alpha subunit 4)
- SCN8A (sodium voltage-gated channel alpha subunit 8)
- SGSH (N-sulfoglucosamine sulfohydrolase)
- SLC16A2 (solute carrier family 16 member 2)
- TBX1 (T-box transcription factor 1)
- TBCD (tubulin folding cofactor D)
- HIRA (histone cell cycle regulator)
- UFD1 (ubiquitin recognition factor in ER associated degradation 1)
- VCP (valosin containing protein)
- USP7 (ubiquitin specific peptidase 7)
- TP63 (tumor protein p63)
- SEC24C (SEC24 homolog C, COPII component)
- LRIG2 (leucine rich repeats and immunoglobulin like domains 2)
- SLC9A6 (solute carrier family 9 member A6)
- NOP56 (NOP56 ribonucleoprotein)
- ATP13A2 (ATPase cation transporting 13A2)
- ZFYVE26 (zinc finger FYVE-type containing 26)
- DSTYK (dual serine/threonine and tyrosine protein kinase)
- FLVCR1 (FLVCR choline and heme transporter 1)
- DACT1 (dishevelled binding antagonist of beta catenin 1)
- GATAD2B (GATA zinc finger domain containing 2B)
- HPSE2 (heparanase 2 (inactive))
- IRF2BPL (interferon regulatory factor 2 binding protein like)
- FA2H (fatty acid 2-hydroxylase)
- FUZ (fuzzy planar cell polarity protein)
- SPG11 (SPG11 vesicle trafficking associated, spatacsin)
- VANGL1 (VANGL planar cell polarity protein 1)
- C19orf12 (chromosome 19 open reading frame 12)
- HGSNAT (heparan-alpha-glucosaminide N-acetyltransferase)
- JMJD1C (jumonji domain containing 1C)

Score below 0.1, mostly text-mined (11):
PAEP, ACHE, AMBP, CALCR, CALR, DNMT3B, SLC6A8, AKR1A1, RYBP, ARMC9, CREB3L1

UMLS: C0015732
